Organism: Homo sapiens
Source: miEAA, NPInter precursor

microRNAs (2):
hsa-mir-222, hsa-mir-320a

microRNA set: VCL
